Relations of Homo sapiens DNM3 in MSigDB transcription factor motif sets, through Pathway Commons

DNM3 has its expression controlled by CEBPA; CREB1; E4F1; IL10; MEIS1; MYOD1; NRF1; RUNX1; SP1; TGIF1; XBP1.